SGSM2 (small G protein signaling modulator 2)
Homo sapiens, ChEA3 tissue library, lung

Content: genes co-expressed with the factor in samples of this tissue

Co-expressed genes (300):
GIGYF1 D2HGDH SH2B1 BRF1 ACSF2 ASXL1 TAF1C TUBGCP6 ZNF638 CRAMP1 MTMR9LP H3P4 MAN2C1 ZNF692 NEURL4 ENGASE ATG16L2 MAPK8IP3 AMT PLXNB1 PTCH2 CNTROB ZNF781 ARGFXP1 H4C1
STK36 FAM193B ACIN1 LENG8 FHOD1 SHF AHSA2P CDK10 KAT2A FKRP YEATS2 SNRNP70 DDX39B MAP3K11 SLC25A29 TCF7L1 ARGFX ANAPC2 CUL9 PKD1P1 MZF1 OSBPL10 NUMA1 PILRB CCNL2
PAN2 HDAC7 CICP14 TSC2 MARCKSL1P2 NRBP2 KMT2B MYO15B DPP9 ZNF316 CLK2 ZSWIM8 WDR31 NPIPA1 CPSF7 MAPK12 GOLGA2P7 WDR6 H2BC3 CCDC24 INO80E RP11-958N24.1 SIAE CDK5RAP3 RAB11FIP3
SRRM2 H4C2 TTI2 S1PR3 GTF2IRD2 ZFR2 WASH6P MCM3AP H2AC12 CHD3 DEF8 H4C11 PRMT7 THBS3 OR51E2 CTC1 UAP1L1 NPHP1 JMJD7-PLA2G4B RGL3 IFT140 MLLT6 PHRF1 CC2D1B WASH2P
RP11-1212A22.1 EHMT1 MBD6 SYNGAP1 MROH1 LMNTD2 STK11IP TNK2 TYK2 CHKB CREBZF ACADVL AZU1 KDM4B ARFGAP1 PLCG1 AC098614.2 GNPTAB GABBR1 H3C13 KATNIP NPHP4 RP11-1212A22.4 ZNF3 GOLGA2P10
KY TAOK2 ANKZF1 MATCAP1 H3C12 DBP ZBTB40 STAT6 PNPLA7 RP11-497H16.5 HIP1R CAPN10 HDAC10 SYMPK PABPC1L GOLGA8A AGAP6 EP400 CLASRP SFSWAP KLHL2 ABR CABIN1 U91328.2 WASH5P
AC002314.4 KIFC2 SBNO2 KMT2D SIN3B TMEM120B H4C13 PPP1R13B ZMIZ2 PBX2 SCAMP4 TMEM94 CEP170B NPEPL1 STAG3L5P DTX3 WDR27 ODAD1 SETD1B MAPK9 ANKRD13D WDR90 HSF4 ZNF862 HEXD
EPS8L2 HECTD4 GOLGA8B H3C15 H3C14 SLC12A9 DOT1L PCDHGB8P BRAT1 MIB2 KDM2A NEIL1 DIDO1 EML3 LNX2 INPPL1 USP19 H2AC7 CEP164 SUGP2 ESRP2 E2F3P2 PKD1 ZNF500 SF1
XYLT2 LGR6 RANBP10 ARHGEF17 SAFB2 BLTP3A MOV10 VPS50 NBEAL2 ZDHHC11 HES7 AP1G2 ALS2CL CFAP410 AKAP8L OBSCN INTS11 RGL2 DAGLB PKD1P6 RXRB GTF3C5 H4C9 PPIL2 GAK
EDC4 RTCA PLEKHA7 PLCD4 MTA1 ARVCF TEPSIN AGAP3 E4F1 DRC4 CSPG4P10 CNOT12 ZNF623 MEGF6 PCED1A ANKFY1 CPT1B SLC25A27 UPF1 HLCS INTS3 PCGF3 BICDL2 EME2 CYTH2
BAHCC1 SLC35E2B WDR81 CHKA REXO1 CRACR2B ATP5PD ARHGEF2 CROCC CCDC57 MPRIP PPP6R2 CDC42BPG DCAF8 PLA2G6 FCSK ADCY6 SKIC2 ILF3 ZZEF1 VENTX PABPN1 TLE2 LZTR1 RP11-2C24.9
EPHA3 SH3GLB2 NKX2-1 MICALL2 CMTR1 AC138969.4 SRRT MST1 TARBP1 H2AC4 RP11-206L10.2 TOP3B ZNF444 ITPR3 POGZ KCNMB4 MAMDC4 OGT ANO8 AP000721.4 TSPOAP1 RHOT2 KIAA0586 DVL2 TNS2
